Organism: Homo sapiens
Source: miEAA, miRPathDB Reactome mature

microRNAs (4):
- hsa-miR-29b-1-5p
- hsa-miR-223-3p
- hsa-miR-140-5p
- hsa-miR-125a-5p

microRNA set: Interleukin-20 family signaling
